Organism: Homo sapiens
Source: miEAA, HMDD precursor

microRNAs (16):
- hsa-let-7d
- hsa-mir-125a
- hsa-mir-149
- hsa-mir-186
- hsa-mir-191
- hsa-mir-196b
- hsa-mir-214
- hsa-mir-342
- hsa-mir-374a
- hsa-mir-374b
- hsa-mir-452
- hsa-mir-454
- hsa-mir-487b
- hsa-mir-532
- hsa-mir-628
- hsa-mir-874

microRNA set: HIV-Associated Lipodystrophy
